# RP11-299G20.2

Organism: Homo sapiens
Source: miEAA, NPInter mature

microRNAs (8):
hsa-miR-145-3p, hsa-miR-149-3p, hsa-miR-199a-5p, hsa-miR-22-3p, hsa-miR-371a-3p, hsa-miR-409-5p, hsa-miR-5195-3p, hsa-miR-520d-5p
